Gene set: SUZ12 18555785 Chip-Seq ESCs Mouse
Species: Mus musculus
Database: Enrichr library ChEA 2022
Study: PMID:18555785
Set type: target genes near binding peaks of a transcription factor in ChIP experiments
Resource: https://maayanlab.cloud/chea3/

Genes (1491):
Creg2, Pak6, Nit1, Ppa2, Lhx4, Tnnt2, Hlx, Adora1, Kdm5b, Cnn3, Cnih4, Cnnm3, Agps, Tbx19, Nsfl1c, Cd84, Fhl2, Pax6, Ap4e1, Kpna4, Yod1, Api5, Sgip1, Igsf8, Adipor1,
Chi3l1, Khdrbs2, Lama5, Cnga3, Sema4c, Il1a, Srp9, Yme1l1, Pkp1, Tgm3, Ep400, Neu2, Gtsf1l, Rbm38, Tox2, Slc41a1, Lypd1, Serpine2, Gdap2, Uxs1, Tor1aip2, Irs1, Shc4, Wt1, Nat10,
Fam78a, Gorab, Ctnnbl1, Col5a2, Arhgap21, Frmd4a, Mgat5, Tgfbr1, Sstr4, Eif3m, Fzd7, Cox5b, Pik3c2b, Adamts4, Itih2, Ttc21b, Prmt6, Pou2f1, Spg11, Sctr, Slamf8, Bcl2l11, Agfg1, Asnsd1, Ifi44,
Asb18, Nucks1, Tatdn3, Serpinb10, Dcaf8, Ddx31, Rbm17, Arhgap11a, Angptl2, Sun5, Mfsd6, Lamc2, Prkra, Lonrf2, Mybph, Dusp23, Cep350, Ctcfl, Fbln7, Kif5c, Pi15, Cobll1, Chd6, Fev, Serpinb11,
Mrpl15, Dyrk3, Ogfr, Frmd5, Ndst3, Rpl31, Otos, Pikfyve, Nr4a2, Mmp9, Ano3, Zfand2b, Ube2e3, Tmc2, Optn, Ppp6c, Drc8, Dok5, Pcsk2, Fam78b, Bche, Nup160, Slc16a14, Map4k4, Ivd,
Mpz, Ncf2, Pms1, Ly9, Apip, Actrt2, Mybl1, Ankrd16, Pkhd1, En1, Traf6, Mrps14, Kcnab1, Wdr12, Apcs, Mef2d, Stx6, Crispld1, Dst, Rab3gap1, Bok, Baz2b, Ralb, Stk17b, Kcna2,
Grem2, Fubp3, Lamc1, Cul3, Klhl30, Ecel1, Tbr1, Dbh, Astn1, Lrig2, Ctla4, Sp3, Bcl2, Lgsn, Usp8, Iars2, Fmnl2, Usp21, Rfx8, Avpr1b, Abi1, Rc3h1, Neurl3, Casq1, Snrpe,
Ncstn, Ppip5k1, Atic, Usp13, Cdc123, Sgpp2, Slc5a12, Rnd3, Gpr161, Gpbar1, Slc39a10, Abl2, Bmp7, Gnas, Angptl1, Satb2, Cryba2, Pogk, Tnfsf18, Mdh1b, Slc12a6, Pamr1, Lefty2, Cyp20a1, Sack1d,
Rdh10, Enah, Bcas1, Als2, Tram2, Chst1, Nek6, Ccdc93, Rbbp5, Afg2a, Adra1d, Ciao1, Cyp24a1, Lmo4, Nxph2, Camk2d, Haus2, Tagln2, Commd3, Tspan5, Mars2, Trim44, Pla2r1, Csrp1, Qtman,
Flrt3, Susd4, Mbd5, Trpm7, Fabp2, Sp9, Dusp12, Glrx2, Ccl20, Vma22, Snx7, Pdc, Il18r1, Mrps9, Slc4a11, Blvra, Ubxn4, Elf2, Postn, Raver2, Fbxl4, Ptp4a1, Fam133b, Pbx1, Tmem70,
Aldh9a1, Ppp3ca, Atp11b, Pld5, Ints12, Klhl20, Slc1a2, Ngf, Thap4, Mal, Dynlrb1, Tmem131, Ect2, Crlf2, Galk2, Rsrc1, Tnn, Cth, Nckap5, Gsta3, Plekhb2, Bhlhe22, Smg7, Ndufs2, Rabgap1l,
Fam174a, Ankar, Setx, Nmt2, Myl1, Ptbp2, Zfp64, Ece1, Ccnt2, Chrna4, Dlgap4, Soat1, Ptpn14, Hdac4, Rab14, Nr5a2, Sf3b1, Ywhab, Ptpn4, Fam171b, Dnajc10, Sel1l2, Syde2, Hdlbp, Rab23,
Psmb7, Fbxo36, F11r, Fabp5, Foxo1, Mllt10, Bcl2l1, Itln1, Mylk2, Stat1, Ptpn18, Wars2, Cfc1, Itgav, Aqr, Arpc5, Rab22a, Tank, Psen2, Ncoa3, Cep152, Xrcc5, R3hdm1, Ccdc3, Unc50,
Acvr2a, Ugt1a5, Manba, Elk4, Rprd1b, Mr1, Bzw1, Slc26a9, Actc1, Nhlh1, B4galt5, Arl8a, Rassf2, Slc24a3, Smox, Cpa6, Acot11, Sntg1, Cps1, Prr5l, Sdhc, Slc35f5, Ildr2, Tomm40l, Rnf152,
Mapkap1, Kif16b, Hao1, Wnt10a, Ifi209, Apobec4, Ehd4, Ctse, Gapvd1, Top1, Creg1, Il24, Adam23, Ptprc, Crp, Chgb, Myoz2, Pcp4l1, Pecr, Dock10, Snrnp200, Rd3, St6galnac5, Eif2ak4, Ier5l,
Kcnq5, Myo3a, Bmf, Dtl, Esrrg, Usp6nl, Nif3l1, Ptprn, Rgs7, Gpr45, Cldn11, Nhej1, Mpped2, Prex1, Serpinb12, Adra2b, Tnik, Lpgat1, Gpr55, Wnt6, Gatm, Cubn, Ryr3, Mstn, Rgs1,
Rad23b, Arhgap30, Rfxap, Ankrd44, Tyro3, Vps4b, Esf1, Ermn, Tmem177, Pla2g4a, Mael, Fmo1, Ttbk2, Nab1, Ndrg3, Elavl4, Plcg1, Lgr4, Cbfa2t2, Ube2w, Pabpc4l, Cacybp, Kynu, Ldlrad3, Ankrd23,
Kcnj9, Fcer1g, Atp6v1h, Tasp1, Eps8l3, Mgst2, Ly96, Itpkb, Creb1, Apbb1ip, Bcar3, Tnr, Dnajb2, Rbms1, Acmsd, Kcnh7, Ctnnd1, Gca, Pdhx, Cstf3, Spata3, Vstm2l, Prkag3, Pycr2, Tbl1xr1,
Elp4, Prnd, Slc24a5, Pdcl3, Chchd5, Siglec1, Il1r1, Csnk2a1, Dstn, Dnajc24, Kctd18, Arfgap2, Tdrd5, Igfbp2, Fshb, Camk1d, Slamf1, Scrt2, Tsen15, Bpnt1, Klf7, Mff, Tsga10, Abl1, Casp8,
Hibch, Prrx1, Col4a4, Crb1, Phlpp1, Angel2, Lrrc52, Ntng2, Slc4a10, Nphs2, Ppp1r15b, Fam117b, Wdr5, Ramp1, Fndc3b, Gdap1, Slco4c1, Mettl8, Cflar, Dhrs9, Slc7a14, Pla2g4e, Sele, Scg5, Ube2u,
Vil1, Palmd, Rb1cc1, Mcm6, Slc7a11, Glul, Exd1, Il1b, Eif5b, Atp1a4, Arid5a, Snap25, Atp1b1, Cxcr2, Col19a1, Cacnb4, Inpp5d, Kcnt1, Ptprt, Ptpra, Ttn, Ggta1, Kctd3, Med12l, Ovol2,
Pla2g4b, Cbln4, Lmod1, Cd82, Lactb2, Prox1, Nfatc2, Grb14, Uck1, Arid1a, Lgr6, Cyb5r1, Fkbp1a, Cd48, Tgm5, Ddx18, Farsb, Ube2t, Chit1, Bmp2, Hhat, Prdm14, Atp8b4, Lrp2, Chml,
Gpr158, Spred1, Ano7, Tor3a, Slc19a3, Btbd3, Ccdc73, Ccnyl1, Gpr37l1, Dusp2, Prkcq, Lrrc57, Il17a, Stam2, Xrn2, Lmo2, Prpf40a, Acvr1c, Traf1, Adad1, Rabif, Tbc1d8, Cxcr4, Aff3, Cse1l,
Farp2, Gtf3c3, Lyg2, Golt1a, Inhbb, Trak2, Traf5, Raph1, Abcb11, Gpr107, B3galt2, Dnmt3b, Lypd6b, Armc3, Mrpl37, Rgl1, Bard1, Bbox1, Txndc9, Irf6, Cops7b, Kcnt2, Noxa1, Ifi211, Slpi,
Ogfrl1, Tcea1, Cnnm4, Steap3, Myog, Pdcd1, Upf2, Vangl1, Fbxo3, Slc12a1, Mtx2, Epha4, Optc, Cdh19, Cspp1, Parp1, Crb2, Klhdc8a, Fmo2, Igfbp5, Rnf149, Muc15, Spag16, Armc9, Dsn1,
Rpe, Arl5b, Bub1b, Rps6kc1, Rp1, Abca4, Cd34, St8sia4, Ggt7, Ralgapa2, Duox2, Ppp1r1c, Cdk15, Sp110, Dut, Cryz, Runx1t1, Upp2, Wdr76, Fjx1, Pank2, Acbd3, Usp50, Asb1, Sp100,
Pax1, Camsap1, Kcnk2, Slc20a1, Slc2a10, Ttll11, Fmod, Cr2, Stk36, Usp40, Sphkap, Selp, Npl, Fn1, Olfml2b, Gigyf2, Slc45a1, Sardh, Nfasc, Kif1a, Celf2, Idh1, Lax1, Dnajc19, Acoxl,
Vapb, Cfh, Sestd1, Hipk3, Slc25a25, Pde6d, Dhx9, Nek7, Tmx4, Lipt1, Mgat4a, C1ql2, B3galnt1, Sft2d2, Smyd2, Inpp4a, Sgms2, Vps18, Gsn, Mapre1, Lypla1, Lad1, Cacna1b, Ugt1a9, Rif1,
Scyl3, Serpinb13, Elovl6, Fcer1a, B3gat2, Myo3b, Mark1, Thnsl1, Plekhf2, Insm1, Efhd1, Sycp2, Mafb, Tns1, Uchl5, Kif26b, Capn2, Acss2, Pex5l, Grem1, Rpl37a, Dusp10, Xpr1, Nppc, Sfmbt2,
Pgap1, Trpm8, Gpatch2, Src, Ralgds, Ddx59, Dsel, Igsf9, Sag, Fzd5, Asxl1, Zbtb41, Fam98b, Cd28, Tmbim1, Gbp5, Slc23a2, Sumo1, Pm20d1, Npas2, Mertk, Il18rap, Dennd1a, Tmeff2, Ccdc141,
Pcmtd1, Ivns1abp, Bhlhe23, Pid1, Scg2, Trpa1, St8sia6, Fcamr, Slc40a1, Capn8, Rsu1, Pde1a, Rhbdd1, Sack1c, Kif18a, Cadm3, Cyp27a1, Vsx1, Resp18, Prex2, Mreg, Sell, Gpr39, Ambra1, Phf20,
Ptpn7, Fam135a, Ints7, Gad1, Magi3, Itga4, Slc27a2, Col3a1, Chmp4b, Phf3, Atg16l1, Ckap2l, Rbm15, Otor, Tmem81, Dner, Olfml3, Tstd1, Hsd17b7, Itm2c, Pmepa1, Rims1, Edem3, Dis3l2, Sp5,
Stk39, Serpinb7, Frzb, Ino80, Ercc5, Cdan1, Fam107b, Abhd12, Cacna1e, Mgst3, Lin9, Ush2a, Hsfy2, Dedd, Immp1l, Capn3, Fcrlb, Hdc, Fign, Sulf1, Acvr1, Fcgr2b, Dapl1, Fmn2, Sh3bp4,
Rbl1, Atf3, Spats2l, Meis2, Rasal2, Rspo4, Avp, Plxdc2, Tmem63a, Zbtb37, Rnpepl1, Stx16, Dbi, Ptgis, Cpxm1, Kcng1, Cxcr1, Nck2, Ncoa6, Cd46, Atf6, Lhx9, Camk1g, Cd55, Sephs1,
Tmem132d, Acbd6, Ankrd45, Ebf4, Prdm11, Gpr25, Cd244a, Spata17, Plcb4, Uggt1, Neu4, Pdrg1, Cerkl, Lbr, Cyp7b1, Sord, Pdyn, Ccdc32, Lefty1, Slc39a8, Abi2, Lrrfip1, Slc32a1, Pdss1, Col4a3,
Slc30a10, Cttnbp2nl, Uap1, Dhx35, Cdk18, Mapkapk2, Il1rl2, Lin7c, Zcchc2, Vamp4, Mettl14, Kcnc4, Inpp1, Col9a1, Tmem14a, Nebl, Dars2, Kcnj10, Ptgs2, Cep170, Scn1a, Mageb3, Teddm1a, Gpr21, Neb,
Nek2, Itih5, Dnm3, Kcnj3, Nbea, Npepl1, Wdfy1, Ccdc121, Dtwd1, Zbbx, Naa20, Ism1, Tmem183a, Slamf9, Ndufs1, Spp2, Arhgef4, Clk1, Ttc14, Fbn1, Lrrc4c, Rrp15, Pard3b, Msrb2, Ppp1r12b,
Esrp1, Phf21a, Gpcpd1, Sec16b, Serpinb5, Blcap, Snrpb, Serpinb8, Il21, Epc2, Cenpl, Pip4k2a, C1ql3, Med27, Abo, Mastl, Fnbp1, Nms, Vangl2, Schip1, Ccna1, Klhl12, Pam, Ppip5k2, Aox1,
Cytip, Osbpl9, Slc44a5, Atp9a, Jph1, Mkks, Psmc2, Tubgcp4, Hspe1, Dennd1b, Lemd1, Sccpdh, Tanc1, Cacnb2, Smyd3, Strbp, Phlda3, Gli2, Insig2, Nmnat2, Rgs4, Il19, Edn3, Scn7a, Hsd11b1,
Ext2, Lrrn2, Fam178b, Wdr75, Aven, Stradb, Gpr35, Nme7, Nvl, Pign, Prg4, Tpr, Scand1, Lmbrd1, Sdccag8, Tnni1, Ubr1, Rnpep, Hes6, Mrpl44, Cdh7, Jag1, Fastkd2, Slc9a4, Ncoa2,
Lime1, Per2, Tfb2m, Btf3l4, Uck2, Gpa33, Bdnf, Dab2ip, Fam110a, Pter, Myoc, Nop10, Tram1l1, Cd93, Abca12, Ica1l, Serpinb2, Prim2, F5, Kdsr, Tcp11l1, Lmx1b, Fbxo28, Cdh4, Ormdl1,
Vash2, Pigc, Rcor3, Fstl5, Ahctf1, Fam124b, Fahd2a, Nkx2-2, Ipo9, Plekha3, Eeig1, Slc30a1, Arhgap40, Il2ra, Agap1, Gulp1, Tnfsf4, Sertad4, Tmem169, Kcnb1, Bivm, Kcnb2, Pdcd10, Lpcat4, Vav2,
Pth2r, Rasgrp1, Eif4e, Tm4sf20, Arfgef1, Zc3h8, Prdm12, Pkp4, Garnl3, Mpzl1, Zbp1, Eif2d, Xkr4, Mlph, Slc39a12, Rxra, Pax3, Atp1a1, Il1r2, Kifap3, Pax8, Wdr64, Ppp1r16b, Plcb1, Cdca7,
Itch, Lyplal1, Lamb3, Zc3h6, Fsip1, Ift54, Gbx2, B3galt1, Twist2, Dcaf6, Chst10, Uhmk1, Kif14, Sh3glb1, Fam171a1, Aamp, Mpp4, Atf2, Gin1, Lhx3, Qsox1, Stk4, Ppox, Crh, Vav3,
Tnp1, Marco, Il1rl1, Fmo4, Dync1i2, Fcrl6, Cfhr1, Tram1, Hecw2, Ptf1a, Adcy10, Tet2, Fam20b, Kiss1, Hnrnpu, Tada1, Mcm3, Cdc73, Sh2b3, Tmcc2, Exo1, Trip12, Tiprl, Chst14, Paqr8,
Cops8, Copa, Tpp2, Nuf2, Cr1l, Ikbke, Taf3, Itgb6, Kcne4, Rev1, Pfkfb2, Ssr3, Pigm, Oprk1, Cdh20, Unc80, Tsn, Stmn2, Ptma, Hnrnpa3, Rbm44, Slc19a2, Efhc1, Ralgps2, Rab3gap2,
Clvs1, Cops5, Ralyl, Npbwr1, Ptgs1, Sulf2, Snrpb2, Dnajc1, Secisbp2l, Atp2b4, Vim, Il10, Tshz2, Nos1ap, Arl6ip6, Bend7, Klhdc9, Ubac1, Srrm4, Tgfbrap1, Fcrla, Rbm43, Vcpip1, Degs1, Dtd1,
Ckap5, Thbs1, Banf2, Dmrta2, Btg2, Slc4a3, Nenf, Tmem163, Adam33, Qser1, Cenpf, Xcl1, Stau1, Itga8, Sirpa, Blzf1, Oip5, Igsf3, Rgs8, Zmynd8, Mogat1, G6pc2, Rgs16, Syt2, Fam163a,
Aspm, Barhl1, Zap70, Lypd6, Mga, Mrps26, Rpl7, Dgkd, Ier5, Ttl, Cat, Coq10b, Evx2, Stk35, Pappa2, Syt14, Ube2f, Zranb2, Ehmt1, F13b, Fnbp1l, Gmppa, Gpr155, Cnih3, Ddit4l,
Olfm1, Ttll4, Slamf6, Kif21b, Ap1s3, Adnp, Xkr9, Cachd1, Tgfb2, Atrn, Echdc3, B4galt3, Lrrc55, Siah2, Kcnip3, Wdsub1, Arhgap15, Nav1, Ndufa10, Bid, Il20, Kcnq2, Angpt4, Prelp, Serpinc1,
Rgs5, Timm17a, Kcns1, Dytn, Rxrg, Ccdc150, Foxa2, Ccdc34, Elf5, Cst3, Stat4, Pnkd, Sgk3, Slc9a2, Col25a1, Stau2, Cntn2, Ngef, Pex19, Zranb3, Plekha6, Rgs13, Nrp2, Tmem9, Rgs18,
Sned1, Tmem212, Lhx2, Plxna2, Tgm2, Slc25a12, Rgs20, Dstyk, Nbeal1, Myef2, Dkk2, Qrfp, Thsd7b, Dpt, Fat4, Anapc1, Hmcn1, Hmgb4, Pigr, Srgap2, Cds2, Eif2s2, Vsig8, Slco5a1, Fmn1,
G0s2, Icos, Fermt1, Ndufb3, Prokr2, Kcnh1, Lct, Chac1, Rad51, Batf3, Fgf7, Ehf, Sla2, Arl4c, Smap1, Pard6b, Rnasel, Gjd2, Akt3, Ncs1, Lman2l, Nnat, Nop56, Actr3, Sall4,
Cd247, Ddr2, Ppfia4, Eif3j1, Fam168b, Ikzf2, Ift80, Rcn1, Erbb4, Rab17, Slc67a2, Raly, Clasp1, Tlk1, Smarcal1, Aim2, Cdh26, Rapgef1, Rap1a, Hspd1, Hs6st1, Sox17, Rin2, Cacna1s, Etnk2,
Lyg1, Strc, Pde11a, Creb3l1, Lancl1, Dnajc6, Cdk5r2, Penk, Dpp4, Acadl, Zdbf2, Pld1, Gpr176, Cwc22, Commd9, Vwc2l, Mettl13, Sema6d, Artn, Sox13, Ufc1, Fnip2, Atp1a2, Tmem87b, Slamf7,
Spopl, Nacc2, St18, Msc, Kmo, Depdc7, Cab39, Tmem37, Caprin1, Arhgap29, Mrps5, Nsl1, Col5a1, Slc35d1, Nkx2-4, Tspan18, Rnf2, Slc45a3, Wdr26, Dpp10, Il17f, Fam72a, Cdc42bpa, Mecom, B3gnt7,
Cd44, Gfra4, Ralgps1, Terf1, Stk25, Enkur, Rgs2, Plekhm3, Mdm4, Stam, Gpr52, Cdh22, Jak1, Kcnj13, Gls, Bmpr2, Kcna4, Pdgfc, Tmem182, Usf1, Ppig, Ptpn1, Pygb, Ephx1, Des,
Ihh, Myo1b, Il15ra, Sptlc3, Zc3h11a, Rrbp1, Csrnp3, Mall, Ugt1a10, Scn3a, Prdx6, Galnt5, Emilin3, Tmco1, Rassf5, Eya2, Elf3, Rrs1, Rag2, Ino80d, Mc3r, Veph1, Rnf24, Eya1, Mmadhc,
Gclm, Abtb2, Scn9a, Bend6, Mixl1, Zhx3, Psmf1, Plcl1, Nuak2, Traf3ip3, Alpi, Zbtb43, Lmx1a, Hck, Gpd2, Bag2, Slc17a9, Commd7, Rcsd1, Nfkb1, Shisa4, Atp6v1g3, Fmo3, Gpc1, Tmem185b,
Xirp2, Tnfrsf11a, Pfkfb3, Pfdn2, Ppp2r5a, Galnt3, Boll, Actr1b, Dnpep, Nr1i3, Zbed6, Cnst, Htr1d, Jph2, Slc35c1, Ada
